Organism: Mus musculus
Source: TFLink, small- and large-scale evidence (part 2 of 4)

Targets, continued:
Slc44a2, Tmem258, Hexim2, Bnip1, Pex14, Ptprt, Zkscan8, Nxf1, Acadsb, Net1, Krt8, Hecw2, Cyp51, Miox, Col1a1, Ptprk, Itih4, Plpp1, Nkd1, Ing1, Nr2f2, Tmem230, Pabpn1, Cldn34a, Slc25a3,
Plekhg2, Anks3, Parpbp, Dedd2, E130208F15Rik, Krtap15-1, Hoxa6, Gpr146, Cracd, Wdr53, Prelp, Nbeal1, Tnip1, Kidins220, Klrb1a, Alkal2, Ano6, Cd24a, Runx3, Cfap299, Igfn1, Dusp3, C2cd4d, Morn1, Mat2b,
Ccrl2, F11r, Tuba8, Gm10964, Zfr, Abat, Pglyrp2, Rpl37, Ube2v1, Hsd17b7, Ldhd, Abi2, Ngf, H13, Alad, Gpx7, Cdca2, Tmem205, Snx18, Glod4, Atp5mc3, Gstt1, Adam23, Otop2, Ccdc138,
Capn3, Rasgrp2, Ssr1, Oxsr1, Kitl, Rfwd3, Gpatch2l, AA986860, Zdhhc18, 2310061I04Rik, Dusp15, 1700064H15Rik, Pwwp2b, Golgb1, Psmd2, Tbxas1, Nfkbid, Rraga, Slc17a6, Ptgis, Srcin1, Rarres1, Mpv17, Wdr93, Septin3,
Tmprss6, Fgf14, Lins1, Vill, Ppm1k, Slc25a1, Rab5b, Gpank1, Zfp36l2, Esr2, Zc3h12a, Lipt2, Slc35b3, Trim30d, Gad2, Fbxo24, Accs, Drap1, Fam168a, Med7, Spry1, Naa12, Pak5, Selenos, Arhgap26,
Wars2, Trgv3, Pgm5, Hnrnpa2b1, Pla2g12a, Pde4b, Abhd13, Hepacam2, Bet1, Smim17, Anks6, Liat1, Prss1, Armc1, Gpatch4, Hfm1, Dhtkd1, Vps9d1, Pcyox1l, Runx1t1, Diaph3, Psph, Msl2, St8sia5, Dpagt1,
Stkld1, Rhobtb3, Snx1, Spag9, Pcolce, Snx33, Hnrnpc, Col6a4, Zmym2, Il12a, Serpinb9d, Tent5a, Msl1, Tmem106c, Pthlh, Immp1l, Cbfa2t2, Phlpp2, Ocstamp, Pitpnm3, 4930556J24Rik, Noc3l, Zfp334, Yaf2, F830045P16Rik,
Trib2, Hdac4, Nme2, Prss16, Cpne3, Faim, Prickle3, Exoc3l4, Zbtb17, Grip2, Polr2b, Mpzl3, Usp31, Ripply2, 2210016L21Rik, Gpat4, Selenoh, Slc35a2, Lsp1, P2rx2, Ryk, Gpsm1, Tmem9b, Upp2, Tmem144,
Rasgrp4, Ldc1, R3hcc1l, Ipp, Wdr59, Chd1, Slc52a2, Rtl5, Acadl, Mutyh, Zbtb24, Nup107, Mrpl55, Ubb, Tpp1, Dcaf6, Tdpoz3, Ccdc150, Nfe2l2, Mturn, Xkr8, Misp3, Upf3a, Prickle4, Tub,
Fam81a, Fam32a, Sec14l4, Clptm1l, Bcap31, Qtman, Prrg4, Id3, Cfd, Rtl8c, P2rx1, Gpr152, Laptm4b, Rufy1, Casp16, Smarcb1, Hfe, Vdac3, Kcnh8, Eeig2, Mien1, Calcrl, Poc1a, Deptor, Minpp1,
Tbc1d17, Il33, Serinc3, Zbtb46, Acat3, Onecut2, Celf3, Spx, Apc2, Man1a2, Agpat2, Polr2f, Med13l, Slc39a6, Nkx1-1, Catsperg1, Zfp629, Snrpe, Rhbdl3, Krt5, Oas1f, St8sia3, Sin3a, Polr3g, Tbcel,
Oip5, Zbed4, Spata13, Tma16, Cep76, Oog4, Pofut2, Sbpl, Yipf5, Snx16, Gabarapl2, Gpr61, Gm10188, Tbk1, BC025920, Nrarp, Lars1, Tbxa2r, Dpf2, Gtf2f2, Rassf1, Kcnmb4, Pcgf1, Med20, Shbg,
Por, Hs3st5, Scgb2b27, Scara5, Insm1, Thyn1, Fbxo46, Lrfn4, Melk, Gm826, Arhgef19, Harbi1, Aaas, Plec, Arhgef10l, Decr1, Tcaf2, Mtif2, Yars2, Plpp3, Nedd1, Tusc2, Gpr75, Bub1, Zbtb49,
AW554918, Isoc2b, F2rl3, Tubgcp4, Asb16, Chrd, Insrr, Lin7b, Cdc73, Proc, Kif19a, Ninj1, Rprd1a, Enpp5, Togaram1, Sh2d3c, Upk3bl, Lmbr1l, Acbd7, Klhl23, Sema3f, Cpxm2, Foxa3, Tcf4, Rac3,
Ccnj, Atpaf1, Slc25a20, Mecom, Fndc10, Rims3, Rpp25, Epcam, Pick1, Myadml2, Chst5, Trim41, Hspa4, Myo1d, Nmd3, Mctp2, Cyb561d2, Xrcc4, Eif2b4, Gpatch8, Calhm1, Gcat, Gm136, Ccar1, Irgc,
Lsm6, Slc1a5, Vamp4, Poc5, Faap100, Ccdc82, Mitf, Esrrb, Fbxl3, Lta4h, Pdha1, Smarce1, Rnf112, Lepr, Ncapg2, Clic5, Ctdsp2, Mctp1, Gimap7, Tpst2, Robo2, Dbr1, Slc30a5, Ppp1r13l, Adgra2,
Gins3, Zbtb14, Zfp93, Kpnb1, Kbtbd6, Gpr35, 2210418O10Rik, Gstcd, Nhsl1, Pbrm1, Spcs3, Pus7, Gm20390, G0s2, Kcnq4, Cfap36, Fam193b, Asic3, Gm4922, Hyi, Prpf6, Trpm3, Tmed10, Senp5, Krtap10-29,
Dpp9, S100pbp, Zfp277, F2r, Zswim9, Ppa1, Cacng4, Map3k8, Slc5a2, Pomgnt2, Mtmr2, Tdh, Septin4, Ankrd13a, Mrps11, Rab1b, Papola, Chst4, Ckmt1, R3hcc1, Cab39l, Zim1, Lrrc4b, Irf9, Tbc1d10a,
Stard7, Tmub1, Dusp13, Taf3, Atp5mc1, Tmco1, Cav2, 4930519P11Rik, Jph3, Paxip1, Esrrg, Akap8l, Slc39a13, Tbata, Erbb4, Rnasek, Mphosph6, Ust, Hspa1l, Mrpl49, Vopp1, Ngdn, Telo2, Snrpd1, Heatr5b,
Wdr5b, Usp37, Sft2d1, Ptp4a3, Catspere2, Crybg1, Mthfsd, Vgf, Uqcc4, Polr2a, Max, Lhfpl3, Trp73, Gnpda2, Noct, Rif1, Rin2, Dcdc2c, Fndc3a, Cyp2d9, Hars1, Ctnna3, Ptpa, Otoa, Dgkq,
Sfxn3, Ubxn2a, Rnf126, Izumo2, Me1, Iba57, Pdhx, Entpd5, Stn1, Lrrc40, Gm43552, Zfp579, Znhit6, Etv2, Azin2, Txndc16, Pnisr, Hyou1, Foxn4, Magi3, Tead3, Rybp, Fbxl14, Ncbp3, Tmem45a,
Hdgfl3, Nbn, Meox2, Lyrm2, Tmem150c, Kctd11, Ppil2, Plaat3, Calr3, Stag2, Ocel1, Spryd7, Mast2, Dnaaf3, Adam3, Mrpl46, Nhp2, Rfc3, Prss53, Stpg3, Ebf2, Zbtb4, Kcnj9, Spc25, Adamts5,
Tsc2, Tyw5, Tbc1d22b, Nradd, Pcyt1a, Stk38l, Frem3, Resp18, Xkrx, Slc35d1, Enox2, Prrt1b, Kcnh1, Radil, Gm21974, Stard4, Elf3, Ppme1, Cmip, Rgs22, Zfp963, Nek2, Gm49948, Mettl8, Sfpq,
Serpina3i, Cend1, Arsb, Fancl, Lysmd1, Efhc2, Eif4b, Rtn4ip1, Adgb, Tmem151b, Sec22c, Gm28042, 6820408C15Rik, Cox19, Eri3, Ift88, Map4, Ubxn1, Zbtb9, Snrnp35, Ikbip, Cdkn2aip, Atg2b, Tfe3, Polr2m,
Cnksr2, Nek1, Or6b13, Hdac8, Susd3, Csrp1, Pierce2, 3300002I08Rik, Zfp719, Hoxd9, Ascl5, Dapk2, Ccdc180, Bphl, Dchs1, Cd83, Ext2, Gm21985, Rap1gap, Wsb1, Cenpa, Ttpal, Eif3e, Tgif2, Prelid3b,
Wdr82, Kctd7, Armc10, Ube2c, Haus2, Crcp, Serpinb1b, Rnf186, Zmat5, Smpd5, Sigirr, Tusc1, Utp23, Sptan1, Gcgr, Senp8, Zfp354c, Smim1, Mfap1b, Plxna1, Coq8b, Arid5a, Gsdmd, Ramp3, Gm4491,
Slirp, Nos1, Pin4, Tmem215, Pfn4, Prelid1, Ttc27, Tmed9, Tmem107, Npepl1, Adgra3, B4galt2, Ddx49, Cdc25c, Trp53bp1, Lsamp, Rbm22, Spag8, Acaa1a, Cops7b, Cbx7, Nsun2, Kif3b, Bnip3, Btf3l4,
Atp7a, Eif3d, Lzts3, Rbm45, Mtmr1, Twist1, 2610028H24Rik, Czib, Cfl2, Tmem68, Twnk, Tmem101, Opalin, Pacc1, Tap1, Socs3, Arl8a, L1cam, Pdcd7, A730049H05Rik, Kansl3, Gprc5c, Yes1, Slc23a3, Nmbr,
Rnf128, Mrtfa, Igfbp5, Edn2, Smarcd3, Rasa3, Pikfyve, Abo, Dap3, Ctnnbl1, Kcnh7, Misp, Mad2l2, Acss2, Agbl4, Dhx30, Ndufa13, Nipal1, Nobox, Aars1, Cfi, Kcnip2, Metap1d, Alkbh4, Tex261,
Actr1a, Mapk4, Cpt1c, Lamp5, C2, Per1, Asphd2, Piwil1, Bnip2, Klk1b1, Padi3, Lap3, Actb, Cbr2, Rhpn1, Alg1, Cdk12, H2bc7, Mllt3, Ccne1, Spink10, Nphs1, Lgals9, Ppp1r13b, Rxfp4,
Otos, Pgm1, Cdhr2, Nanog, Smurf1, Rtcb, Gmfg, Lgr6, Herc6, Rexo2, Dusp6, Wdr31, Slc25a26, Gm42878, Slc16a5, Asic4, Lgals12, H4c1, Vapa, Ptpro, Mapk1ip1l, Wdr33, Tmem39a, Drc8, Grk6,
Arpc5l, Ptpn23, Exosc9, Axdnd1, Mog, Slc43a2, Yap1, Cdh23, Hspd1, Anks1, Chtf8, Spib, Atp2b3, Pask, Tbce, Edf1, Ints3, Ift74, Tmem259, Atp8a1, Pigx, Plekha5, Rbms1, Ptprn, Ankrd54,
Castor2, Myo1b, Prag1, Atox1, Armcx6, Ift140, Smarcd1, Mrps18b, Ypel5, Tent5c, Gpr155, Spef2, Cc2d1b, Cdc26, Fignl1, Tle6, Camk1d, Cacna2d1, Fut9, Sncaip, Chuk, Psmd3, AI854703, Wdr77, Ect2l,
Ddx51, Vwa5a, Mrpl57, Noa1, Wdr44, Fam76a, Kctd3, Itih3, Mrpl43, Derpc, Ehhadh, Zfp706, Trappc2, Wdr62, Map4k2, Spats2, Otub1, Utp4, Uqcc5, Ttll11, Zfp414, Plac1, Nop58, Nbr1, Ubn1,
Lrrk2, Arhgef4, Ap2m1, Plpp5, R3hdm2, Trip4, Ccdc14, Siglech, Trib1, Ptprr, Snai3, Lhx5, Cars2, Ncam2, Eef1akmt2, Zkscan5, Scgn, Tubg1, Fam120c, Dgki, Slc67a2, Aida, Tle1, Sec24d, Hs3st4,
Sstr4, Stx17, Mettl26, Znrf1, Dnase2a, Apol8, Adgrg2, Rpp14, Rps10, Tmbim1, Srl, Nr5a2, Gpn3, Klk5, Usp1, Smarca5, Cripto, Pigk, Klk1b4, Cdc42bpg, Gm11627, Nudt2, Ndfip1, Thpo, Hilpda,
Sec23a, Pkhd1l1, Nup188, Ndufa1, Bicd1, Sstr3, Wdr74, B3gnt9, Trappc3, Nol9, Pfkfb1, Ddx18, Lrrc18, Gmppa, Myh13, Arhgef28, Bcl6b, Slc29a4, Rrp15, Comp, Socs5, Prr16, Obsl1, Ehd2, Scnm1,
Mtfr2, Mtf2, Prob1, Timeless, Fxyd6, Kcna4, Fggy, Pdzk1ip1, Podn, Wdr54, Ptbp3, Nr3c2, Atr, Serinc1, Gpn1, Dcaf10, Zdhhc14, Cutal, Synrg, Cntnap4, Prkar2a, Trmt13, Sack1f, Commd5, Tmem129,
Cbr1, Ralbp1, Yars1, Vash1, Mms22l, Kbtbd8, Irf2bp2, Mettl5, Ptdss2, Ogfr, Slc28a1, Eif4e1b, Foxk2, Bcl7c, Mkrn1, Anks1b, Fam133b, Gm10941, Ppp5c, Pop5, Sdk1, Spmip6, Hps5, Ppm1l, Robo3,
Rab25, Vps33a, Tcp10b, Zc3hav1l, Usp48, Cnn3, Sh2b2, Jup, Aym1, Gpr85, Mapre2, Cacna1s, Tmed6, Cc2d2a, Fbxl9, Sdhc, Riok2, Usp29, Nab1, Cyb5r1, Plxnb2, Klhdc8a, Dtnb, Bend6, Uba52,
Mx2, Ngef, Hsp90aa1, Draxin, Nabp1, Shisa8, Dcph1, Prx, Crebl2, Gjb2, Vhl, Pfdn1, Ccdc117, Rnase6, Cbx6, Kcng2, Hoxc9, Plce1, Mapk6, Mphosph9, Sh3bgrl2, Ccdc174, C8g, Nkain3, Ywhaz,
Pus7l, Liph, Rbms3, Atp9b, Prpf40a, Dclk2, Gm266, Tulp3, Qser1, Ccs, Aplf, Nrk, H1f4, Plppr1, Pex3, Usp32, Krt36, Gdap1, Cxcl2, Csk, Ttpa, A930003A15Rik, Tln1, Gm5464, Phka2,
H1f10, Taf11, Daam2, Asxl1, Itgav, Aph1b, Slc35a1, Ppp1r3g, Actr3, Mapk10, Pelp1, Mad2l1, Trbj2-1, Gchfr, Zhx1, Gtf2e2, Atoh7, Fam90a1b, Lbx2, Eif1a, Gtf2a1, Lamtor1, Atp8a2, Psmc3ip, Chic1,
Tpbg, Bcl9, Wrn, Arhgap1, Cd164l2, Dhrs3, Gimap9, Nicol1, Frmd4a, Triap1, Flot2, Alyref, Maneal, Myo1c, Snx32, Ndufa2, Rxrb, Ccnf, Gsg1l, Rasa4, Tnrc6c, Impdh1, Ifit1bl2, Cplane2, Cebpd,
Anxa11, Rgs10, Lrat, Prss8, Kcnt2, Ttc9, Ubl5, Gria3, Ift25, Ccn6, Shmt2, Gabra4, Irf6, Lamb1, Rbm7, Uaca, Ppp4r2, Cic, Trf, Padi2, Cep43, Tkt, Col23a1, Col7a1, Rbm15,
Mapda, Lima1, Zfp568, Qsox2, Sapcd1, Gpr55, Treml6, Maip1, Slc34a2, Sf3b1, Fhl3, Zbed3, Trem3, Cacnb2, Gm42669, Lpar1, Septin10, Abca1, Xpo4, Rbm25, Carhsp1, Pdap1, Atrnl1, Faap24, Commd9,
Cwc15, Nanos1, Gm20441, Esco2, H2-Ab1, Atp5mj, Ppargc1b, Hspbp1, Hdhd2, Dynll1, Gmeb1, Trim9, Arhgef6, Ap1m1, Foxi1, Ctdspl, Gm20604, Mrpl10, Fgf18, Ciz1, Depdc5, Tmem51, Myadm, Stox2, Rpl11,
Osbpl2, Rapgef3, Rimklb, Dhx8, Emilin2, Eef1akmt1, Ttc39d, Gscdt, Cldn4, Pde6d, Efhc1, Pcif1, Lhx9, Csgalnact2, Trmt10a, Gtf2f1, Katnip, Rflna, Ehmt2, Sox1, Arhgap10, Noc2l, Rps28, Egr2, Dok7,
Cxxc5, 9130213A22Rik, Ankrd34c, Zc3h12b, Rusc1, Kremen2, Lrpap1, Rcn3, Col11a2, Vcl, Macf1, Rwdd1, Mylpf, Babam1, Ash2l, Gpd1l, Nell1, Gm14137, Vps25, Npy1r, Abhd2, Ggnbp2, Dnaja2, Rasgrf2, Hdac11,
Dbi, Tmem114, Oxld1, Rbm39, Vps28, Sh3tc2, AI606181, Cpne5, Trim26, Rgl1, Zfp62, Ankrd44, Osbp2, Pcyt2, Cnpy4, Fnbp1l, Rchy1, Ccdc71l, Ttll13, Taf6, Shc4, Map7d2, Skap2, Get1, Pex5,
Rrm1, Diras2, Nfatc4, Gon7, Nectin4, Zbp1, Rpl13a, Akap8, Fgl2, Adam33, Trmt6, Crip1, Vps26b, Oxa1l, Supt4a, Apoh, Ldlrad1, Cct6b, Dusp7, Cyb5r2, Oca2, Ssc4d, Rex1bd, Eif4ebp1, Gxylt1,
Kdm5c, Map4k5, Rbbp8, Prdx6, Apela, Khk, Nlgn3, Slc2a5, Ube2g1, Duox1, Ghrh, Carmil1, Mob2, Ninl, Cdc27, Wwp1, Chmp4b, Zfp592, Celf6, Kctd12, Hc, Reln, Api5, Cant1, Slc25a25,
Gm37988, Fau, Kdm5b, Ddit4, Zfp229, Itgb5, Ceacam15, Rpl27a, Fgf22, Smpd3, Pmpcb, Dock5, Krtap10-31, Setd3, Zdhhc3, Kbtbd11, Parp6, Npdc1, Aoc1l1, Ptms, Jpt1, Pnma8b, Irak2, Surf6, Coq4,
Slc37a3, Nbeal2, Irak3, Tdp2, Tmem154, Rbm8a, Chn1, Ccnk, Smchd1, Cgref1, Tmtc1, Kdf1, Cyb561d1, Dkk2, Fer1l4, Uqcc1, Lcorl, Fzd6, Nlrp3, A630095N17Rik, Zscan10, Insl6, Aldh3b1, Pla2g4f, Calm2,
Zswim3, Ppp1r1b, Defb19, Pias2, Ube2u, Sccpdh, Spats2l, Cog8, Epdr1, Rgs9, Pygo2, Dpysl5, Kif7, Peli1, Ppcdc, Epha1, Armc7, Klhl28, Osbpl8, Epo, B3gat3, Coa5, Eftud2, Isl2, Slc25a39,
Spaca4, Gamt, Ttc7, Lrrc51, Il12rb2, Prkch, Dnajc30, Nsmf, Zfand3, Lztr1, Cox14, Chmp4c, Sec24a, Grb10, Gnb1, Zfp35, Tmem167b, Donson, Borcs8, Mamstr, Cox17, Celsr2, Zfp593, Txndc15, Mtx3,
Apoc3, Sorcs2, Rpl27, Stmn4, Ndst3, Grk1, Qtrt1, F5, Prkag3, Whrn, Evc, Tinagl1, Tmem80, Il11, Aspscr1, Ptger3, Tmem54, Nfkbie, Fgf4, Dnajc24, Mbd6, Actn2, Spmip7, Emc10, Dtd1,
Scaf11, Eif2d, Lix1, Psmc5, Vsnl1, Cnot2, Akr1a1, Btaf1, Ppp2r2a, Hmbox1, Ubap1, Mrm2, Eif2b2, Fam185a, Susd5, Csf2ra, Gpt2, Chid1, Ryr1, Nectin2, Sart1, Myo18a, H2ac4, Npat, Wfdc3,
Selenbp1, Pan2, Slc66a3, Nudt6, Zeb2, Vcan, Myl2, Cbll1, Ripor3, Ric8b, Sncb, Gm9945, Coro2a, Fancc, Stoml1, Drc12, Ap4m1, Oxct2b, Trim13, Arhgap24, Enpp2, Tmem106a, Pkd2l2, Mgrn1, Mfge8,
Mms19, Prmt9, Hmgcr, Tbccd1, Sh3gl2, Znhit2, Homer2, Lrrtm3, Actl6a, Pir, Stx16, Rab26, Vrk2, Ap3d1, Grid2ip, Mon2, 2310057M21Rik, Zfp422, Aqr, Klf11, Krt78, Ppp3cb, Map3k5, Dync2i1, Selenok,
Traf6, Mamdc4, Klf4, Ercc5, Pea15a, Tmem268, Tmem135, Grm2, Trim28, Arhgap20, 4930519G04Rik, Igf1r, Meiob, Slc5a4b, Cipc, Casp8, H2-DMb2, Bckdha, Fgfr2, Rnf169, Myocd, Sgpp2, Tmem161b, Pafah2, Mcpt8,
Psmc4, Fxyd7, Zfp444, Slc12a9, Rlbp1, Slc30a7, Abcb1b, Stag3, Ttc5, Mb21d2, Vrtn, Sowahb, Maff, Zbtb12, Anapc10, Apoa5, Skil, Ces2c, Odad2, Parp12, Hif3a, Ammecr1, Zfp998, Ccm2l, Pml,
Nop2, Tmem238, Syngap1, Prkar1a, Glg1, Supt7l, Myorg, Clcn5, Mrnip, 4933430I17Rik, Afap1, Psmd11, Dhdds, Lrrc25, Ccdc32, Abcc9, Catsper2, Foxl2, Fes, Lig4, Ing5, Ndufa5, Zp3, Dnajc28, Ebf3,
Kif21b, Cyp24a1, Clybl, Slc25a53, Cyp2t4, Prss41, Pfas, Zfp202, Mat1a, Foxl3, Cxcl14, Gle1, Rhbdd1, Usp5, Aph1a, Oplah, Galnt15, Ccdc200, Mbp, Pnpla6, Pgam1, Septin6, Ptpn20, Ebf4, St3gal3,
Drgx, Arih1, Ly96, Hspa12b, Otop1, Rab30, Prdm16, Plk3, Slc6a17, Hist1h2ap, Ube2o, Slc9b2, Cdkn1c, Zfp746, Akap9, Pwwp3a, Appbp2, Zmynd10, Mgat4a, Lztfl1, Armh4, Baiap2l2, Efemp2, Srsf12, Msi1,
Frem1, Gse1, Cnot8, Usp45, S1pr2, Sdf2, Braf, 4930408O17Rik, Nadk2, Wnk2, Tti2, Ddost, Rpp30, Ppp1cc, Atp6v1h, Krt82, Rab12, Mib2, Cog7, Ube2e3, Tmem169, Mxi1, Tas1r2, Parp4, Lemd1,
Tcp11l1, Uck2, Atp6v0d1, Chrnb4, Trank1, Prss57, Awat2, Yy2, Bbx, Lclat1, Epx, Slco1a5, Kcnip1, Arrb1, Txnl1, Cibar2, Jakmip1, Ocln, Zfp1008, Krt9, Nit1, Fgf15, Impg1, Mpped1, Ccdc57,
Col27a1, Mrpl3, Ndufa9, Rrp36, Fcor, Usp35, Snrpa, Qsox1, Abcd1, Fam98a, Fbxo47, Unc5a, Pno1, Styk1, Rae1, Kyat3, Garnl3, Taz, Sgms2, Tmem185a, Sptbn1, Cacna1d, Dffb, Sult2b1, Six6,
Fcmr, Krtap9-21, Slc4a2, Unc5d, Tektl1, Rnf11, Tgfbrap1, Gmeb2, Cryba2, Tbrg1, Cbr4, Klhdc9, Afdn, Cep70, Spop, Dnhd1, Uqcc6, Ankmy2, Akr1b1, Rpl39, Agtr1a, Junb, Ccser2, Yipf3, Acan,
Cgas, Nfib, Tecpr2, Enkd1, Inpp5a, Atp5pd, 4933416I08Rik, Tnpo3, Nsmaf, Kmt2d, Gtf2ird1, Cacna1h, Dok1, Csde1, Nap1l1, Rnf19a, Birc6, Nr4a3, Txndc9, Ttc39a, Dmrta2, Slc19a1, Pyroxd1, Stambpl1, Nxf2,
Itpkb, Chst10, Sft2d2, Cnga3, Lpp, Eps8l3, Tmem192, Dph6, Kcnj4, Nxn, Trpc4ap, Gfra1, Dnph1, Gjb6, Mus81, Kcnh3, Gna12, Dgke, Fgf8, 1700001K19Rik, Lgals8, Tulp2, Pimreg, Btbd1, Rapgef1,
Rsbn1l, Pex6, Nsfl1c, Smc1a, Tspan17, Efl1, Dnai3, Nbdy, Pmpca, Hoxd4, Zfp451, Acot1, Rbm42, Scaf4, Gtpbp1, Sigmar1, Pigs, Ncbp2, Mnd1, Spin4, Usp9x, Mrps2, Cep57l1, Stim1, Pgm2l1,
Nat8l, Zfp598, Mrps16, Pik3ap1, Cisd1, Nfe2l1, Reps2, Banp, Hmgcs1, Clint1, Herc2, M1ap, Ssu72, Ccr10, Pcdh15, Cited2, Cdc5l, Pabpc1, Sugp2, Bax, Rpl7l1, Tmem178, Irs1, Ist1, Fcho2,
Fbxw8, Slc61a1, Dipk2a, Zfp940, Napepld, Cimap1a, Sspo, Fgf9, Faap20, Cfap74, Fbxw5, Fn3k, Cdkal1, Metap2, Agpat3, Neu2, Hectd4, Tiam2, Apex2, Tmem41b, Gm3164, Rbfox2, Tbc1d20, Eif3h, Chtf18,
Gpsm2, Fyttd1, Paip2b, Smyd4, Mettl6, Ahnak, Casd1, Cracdl, Atxn7, Abca2, Aqp1, Sec61b, Cd1d1, Hcrtr1, Efcab12, Mettl13, Elmod3, Slc49a4, St6gal1, Pls3, Wfdc2, Ndufab1, Slc39a7, Tars1, Arid1b,
Prc1, Yeats4, Zscan25, Dlx5, Zfp580, Isoc2a, Ccn2, Gm28778, Zfp169, Alkbh7, Tlcd3b, Cdkl3, Myo18b, Top1, Unc93b1, Spaca7, Bbs4, Fen1, Lancl1, Map2k1, Qpctl, Slc12a8, Rpl31, Nfkbib, Klhl2,
Opcml, Castor1, Gins2, Upk1a, Notch3, Prcd, Stk17b, Mt2, Rap2a, Pex12, Slc39a9, Slc7a6, Prdm6, Mtg2, Pik3ca, Il25, Pds5a, Plekha3, Chmp3, Commd4, Nosip, Ahctf1, Zfp664, Krt42, Arhgap4,
Fxn, Ermp1, Ca3, Lcn3, Crct1, Chp2, Gatd3a, Sned1, Cox5b-ps, Cald1, Trpm2, Cul4b, Dram2, Cox7a2, Loricrin, Ercc3, Ro60, Lrp8, Yipf2, Maco1, Fhip2b, Lrrc9, Pcgf3, Plin3, Agap3,
Pipox, Mrpl32, Slc25a14, Tmem60, Emc3, Hddc2, Zfp638, Gm17428, Gcc2, Unc5c, Ciao2b, Hhla1, Tor1a, Chd9, Iglon5, Zfp536, Dipk1c, Rplp0, Naaa, Il17d, Senp1, Copa, Spmip8, Hmmr, Zfp113,
Cyp17a1, Mipol1, Rims4, Ints12, Mfsd6, Cfap20, Fam222a, Crlf1, Bnip3l, Gcsam, Mysm1, Rad51ap1, Usp39, Sytl1, Adcy3, Poglut3, Anxa2, Pof1b, Ssmem1, Narf, Slc5a9, Nop9, Sall4, Fgr, Pyurf,
Sbsn, Fabp3, Gnai3, Zfp267, Dmrt1, Tbx3, Mtor, Egfem1, A330070K13Rik, Larp1, 4933427D14Rik, Mbd4, Cacna1c, Ostf1, Or13c7d, Fancb, Pcyt1b, Zfp24, Pqbp1, Tlnrd1, Ptch2, Entrep1, Nfu1, Ascl4, Psma1,
Slc68a2, Tns4, Got2, Vcf1, Lctl, Ttc13, Cryba4, Slc1a4, G6pdx, Thra, Myd88, Dnajc15, Ccer2, Cep131, Celf2, Irs2, Chst14, Cep290, Babam2, Ddx27, Mettl23, Casp7, Arfip2, Cyb5b, Golga3,
Rdh16, Tbx20, Spata6, Ube2j1, Hsd17b11, Dcbld2, Folr1, Elf4, Dpp6, Pdxk, Ube2r2, Dyrk3, Ptchd3, Nkpd1, Arglu1, Nagpa, Gpkow, Atf2, Prr15l, Ppil1, Vsir, Matr3, Map6, Trap1, Usf1,
Lrch4, Aldh18a1, Paqr4, Snx12, Zfp652, Nfs1, Sprn, Sacs, Decr2, Poldip3, Bid, Cdh8, Park7, Rps8, Rtp4, Nuak2, Sla2, Klc2, Slc26a6, Prkcq, Ppp1r14b, Ccdc137, Fam187b, Fuca1, Tmem145,
Ecscr, Neurl2, Spdef, Tmem87a, Crb3, Tmem72, Bach2, Galr2, Usb1, Pdpr, Pdk4, Mrfap1, Rab4b, Vps11, Prok2, Phactr4, Cpe, Epha2, Shroom4, Ska1, Epor, Nsun4, Sertad4, Mettl4, Mtg1,
Kif11, Timm22, Armc6, Smtnl2, Gna13, Igf2bp3, Celsr1, Ppp1r15b, Cda, Lpin1, Klhl10, Pmm2, Klhdc2, Myo7a, Ccdc88b, Snx6, Tmem184a, Cfap77, Ppp2ca, Arhgef10, Hccs, Nnat, Nrsn1, Kif16b, Ccdc116,
Prdm10, Obp2a, Shroom3, Tdrd7, Prom1, Acer2, Atg2a, Hk2, Kifap3, Clba1, 2310022A10Rik, Fam135b, Rc3h2, Polrmt, Reps1, Fdx2, Slc1a6, Rapgefl1, Ercc8, Llph, Krtap9-5, Pdp2, Mfap2, Ift81, Palm3,
Dgkk, C2cd5, Slc35f1, Orc4, Plcd1, Cd5, Rbp4, Arl6ip5, Elovl4, Mcrs1, Cpt1b, B4galt6, Scfd1, Swap70, Tnfsf11, Thoc3, Pik3r3, Sri, Ryr2, Slc38a8, 5730596B20Rik, Cth, Det1, Tmem91, Rgsl1,
Smco4, Pnma2, Col8a1, Il24, Ube2k, Zap70, Arpc2, Lrrc4, Stx2, Atp6v0a2, Il20ra, Pdss2, Galnt6, Ints2, Hsd17b4, Ubap2, Arid3a, Ppp1r12c, Apoc4, Ptprs, Esam, Stim2, Gm10549, Lypla1, Arhgap21,
Skap1, Mcmbp, Shh, Toe1, Trpm6, Ikzf5, Azin1, Eef2kmt, Clec4g, Gm4131, Cd1d2, Golga1, Fam180a, Aspdh, Faxdc2, 1110004F10Rik, Krt79, Prkar1b, Bmerb1, Tal2, Osbpl6, Nodal, Niban3, Fgf10, Mark1,
Csrnp2, Samd1, Slc45a4, Ankrd6, Bcap29, Snf8, Acss3, Wwc2, Slc24a3, Otud1, Wbp2, Cep89, Thap3, Sez6, Plk5, Grina, Tas1r3, Txndc5, Nkapd1, Klk9, Ccnt1, Gpld1, Ccdc33, Optn, Pcx,
Nr2f1, Ube4a, Kctd10, Camta1, Gna11, Zfp771, Baz1b, Mrpl36, Daxx, Foxb1, Ric1, Uqcrc2, Sgo2, Chsy1, Rnft2, Tmem217, Pabpc4, Ppp1r10, Mbd3, Sash1, Engase, Meis2, Dusp26, Tssk3, Dna2,
Lrrc46, Cog4, Pcdhga10, Syndig1l, Grb2, Slc35e3, Gm28043, Trmt112, Cyp4f13, Spocd1, Slc22a12, Itch, Zfp26, Mfap4, Lrit1, Polr1d, Exoc4, Cdca3, Ogg1, Bend4, Minar1, Gatad1, Rptor, Tent2, Tpcn1,
Pphln1, Taf1b, Mme, Pcdha10, Ppm1b, Eapp, Taf15, Vav1, Ndufb3, Susd4, Slc26a10, Tef, Rgmb, Immt, Mta2, Wdr18, Upf3b, S100a13, Ice1, Zan, Ccm2, Sufu, Itsn2, Ccdc186, Rmnd5b,
Acap3, Tfpi, Cd99l2, Tmem50a, Iqcc, Reep2, Ganab, Ltv1, Gda, Dipk1b, Tufm, Nup93, Ebi3, Lamc1, Idh1, Pgrmc2, Spryd4, Mfsd8, Neurl3, Mfap3l, Mt4, Hspa4l, Hormad2, Clcn6, Kif3a,
Ppp2r5b, H2bc18, Plagl2, Lrp2bp, Chst15, Exosc3, Cass4, Misfa, Abcc12, Esyt1, Cspg4, Epb41l3, Ace, Adamtsl4, Lman1, Traip, Pde2a, Mroh6, Snrnp70, H2-Ob, Prpf19, Vps8, Gfra3, Tcerg1l, P2ry2,
Klf13, Ddx11, Crygb, Ephx4, Lrrc57, Cib2, Tuba4a, Tent4b, Pdxp, E4f1, Cmklr2, Cers1, Erlin2, Slc50a1, Pi16, Rnf139, Smim5, Bend5, Avpi1, Nans, Timm23, Pde4c, Wdr75, Nudt17, Slfn1,
Mtfmt, Mrpl42, Abcc1, Tenm3, Tmem87b, Mapk14, Echdc3, Mboat7, Tcirg1, Mmp2, Zc3h18, Tns3, Col14a1, Acot8, Trp53, Zfp959, Chp1, Map2k5, Mfsd1, Dusp2, Zfyve28, Slc7a7, Hoxb6, Sacm1l, 1810062G17Rik,
Gpr27, Ube2h, Rsph10b, Rmdn1, Lrp3, Meis3, Pfkfb4, Bloc1s5, Gad1, Krtap13, Fkbp1a, Tm9sf1, Aldh5a1, Ces2f, Gm3248, Zfp560, Ndrg4, Dnm1l, Dvl3, Sdf2l1, Fzd9, Zdhhc23, Slc28a3, Akr1c19, Eif2b1,
Myo1f, Slc7a5, Ctbs, Akip1, Galnt12, Fbxl5, Hjurp, Izumo4, Galnt4, Zkscan1, Rtn2, Fads1, Eif4g3, Afap1l1, Bricd5, Atxn3, Abhd12b, Vma21, Fscn2, Emc8, Ly75, Zkscan3, Pbld2, Sik2, Ccin,
Tmem260, Gab3, Sart3, Unc13d, Tceanc, Tasp1, Tc2n, Pcnx4, Krcc1, Mbnl1, Zmynd19, Chrdl1, Abhd18, Wfdc1, Ca11, Cep152, Dusp14, Hdgfl2, Col5a1, Rragc, Sppl3, H2-Q10, Glis3, Aptx, Col9a3,
Cpm, Catsperz, Nsd3, Cdk11b, Syt13, Prm3, Rnf216, Nipa2, St6galnac2, Lhfpl2, Grp, Cck, Gpr160, Rab3d, Zfp777, Smad6, Chkb, Slc4a4, Serpinf2, Prelid3a, Cdk6, Usp34, Cbx2, Ccdc162, Glrx,
Cnnm4, Timp1, Tox, Dcun1d1, Sowahd, Mettl21a, Cobl, Yipf4, Baz2a, Ccdc40, Dhrs7c, Fbxl13, Akt1s1, Saa1, Phf20, Usp2, Tdrd9, Synpo2, Zfp975, Gskip, Secisbp2l, Gns, Lrp4, Alg14, Cdk2ap2,
Ndufaf4, Gipc2, Gm9922, Spata31d1e, Uqcrc1, Plin5, Ica1, Rab10, Gcfc2, Zscan12, Bcl9l, Rnf182, Ptcra, Slc25a33, Znrf3, Gramd2b, Chad, Rmnd5a, Adamts16, Exosc2, Irx4, Noazfp, Gca, Mims2, Usp25,
Prmt5, Sec61g, Stam2, Golm2, Fndc11, Iws1, Daglb, Kazn, Mrps10, Polr2c, Veph1, Ppat, Sbf2, Nipal3, Gm9776, Orc6, Wdr19, Trgv1, Clcc1, Inhca, Tec, Rigi, Fdxr, Pcsk9, Serp2,
Mblac2, Angptl2, Tbc1d7, Impdh2, Rwdd3, Pigo, Artn, Gulp1, Dmrtc1a, Caprin2, Thbs2, Cebpg, Hcn2, Drc1, Pde4a, Spata17, Eif4g1, 9430015G10Rik, Esd, Igll1, Rdh8, Stx4a, Nvl, Teddm2, Plekhf2,
Zc3h13, Tyrobp, Cyp4x1, Piga, Ing2, Tex9, Cldn6, C1qbp, Tmprss7, Col4a1, Pax6, Marchf3, Krit1, Ttc41, Evi5l, Sfr1, Ccdc34, Myo15a, Cdhr4, Srpra, Prkaa1, Dcaf17, Zfp59, Scn4b, Foxq1,
Cdsn, Cgrrf1, 1700020N01Rik, Ntng1, Helz2, Sgk2, Luc7l3, Gpbp1, Grcc10, Eef1akmt4, Heca, Cenpu, Ube2m, Phf24, Hrh3, Iqsec3, Slc18a2, Vpreb3, Ube2d2a, Ndufc1, Rhbg, BC016579, Nr4a1, Aamp, Tjap1,
Cnot3, Dennd5b, Grap, Slc25a5, Thoc2l, Zfp763, Nelfb, Ly6h, Usp46, Kcnk6, Ifitm6, Lin9, H2ac23, Dnajc14, Grpel2, Mtr, Cdca8, Aimp2, Snx29, Vkorc1, Ofd1, Lifr, Vgll2, Kantr, Dcakd,
Lipt1, Tecr, Gng10, Eml6, Ccdc149, Ilrun, Ifnar1, Tedc1, Zcchc24, Shisal2b, Osbpl10, Gtf2h4, Sh3glb2, Ier3, Mdga2, Rtn4rl2, Tm4sf19, Pik3r1, Abcg1, Wnt6, Rnf157, Gm20538, Wnt8a, Nod1, Cdan1,
Nrip3, Rtn4r, Cabp4, Mink1, Slc16a3, Kcnq5, Stk3, Tsku, H2az1, Dnmt3a, Shcbp1l, Ergic3, Fbxl19, Amigo2, Bbs9, Kif13b, Odc1, Copz2, Tlcd3a, Rsad2, E030018B13Rik, C1qtnf5, Glt28d2, Arfgef1, Mrgbp,
Grb14, Gadd45g, Vps13d, Ptpre, Mtx2, Dennd2a, Bbs7, Slc2a10, Tyms, Mcub, Zbtb48, Wdr72, Snapc1, Rab3gap1, Apbb2, Ccr9, Kcp, Cep164, Masp1, Kmt2b, Grb7, Ankrd12, Tm9sf3, Amfr, Adrb1,
Pcyox1, Cemip2, Abtb3, Prmt2, Gata4, Adamts19, Tbc1d23, Bcat2, Cpsf7, S100g, Cdc42se1, Asb15, Adamts4, B230307C23Rik, Rplp1, Ctsh, Eif5b, Mtmr14, Dph2, Airim, Fbxo9, Ksr1, Cript, Cimap1d, Msmb,
Sharpin, Cox18, Mast1, Lrrc28, Stradb, Pomgnt1, Or2a5, Ano1, Rpl34, Atg12, Txn2, Slc33a1, Prrt1, Ccdc6, Gnaq, Nipsnap1, Cd47, Cd37, Anapc13, Zfp729a, Zfp51, Htra3, Wdr48, Asb18, Med13,
Chrna1, Fkbp2, Inca1, 4933428G20Rik, Ivd, Tfdp2, Zfp655, Anp32a, Idh3g, C1ql1, Bcl2l1, Uba1, Cpsf2, Grm8, Rbp2, Pex16, Dpys, Mageh1, Sar1a, Dnajc27, Gm8108, Cblb, Dok5, Atp1b1, Igfbp7,
Tacstd2, Fam187a, Slc35a3, Adgrl1, Mks1, Dus2, Cers5, Slc25a30, Slc30a2, Ubr7, Nell2, Srrt, Med17, Hcfc1, Epm2aip1, Mettl17, Fermt2, Klhl13, Ube2d3, Tpk1, D130043K22Rik, Myh10, Nol12, Mocos, Ddb2,
BC034090, Rpl19, Pafah1b2, Mfap5, Zfp747, Tent5d, Cep250, N4bp2, Il17re, Dpy19l1, Eif3j1, Tvp23a, Gpr37, Nubp2, Ost4, Ankrd13c, Tor2a, Cep19, Pank4, Plod3, Elf5, Ctdp1, Rnaseh2a, Crot, Dpysl4,
Synm, Kif18a, Kif17, Zbtb18, Cnih2, Irf2bpl, Tmem147, Rad50, Ccl4, Mgp, Rmi1, Nsmce1, Zpbp, Nhs, Vamp1, Hexd, Clpsl2, Tgfa, Chrm3, BC106179, Fam98c, Rab14, Ankhd1, Hrk, Otud5,
Egln2, Glud1, Ints5, Tldc2, Lrrc8d, Kctd5, Itprip, Plscr1, Cab39, Pi4k2a, Gm43738, Mrrf, Cactin, Ifrd1, Papolg, Cftr, Rrs1, Mcat, Slc8a3, Htra2, Ube2b, Rgs2, Cldn18, Ccdc9, Mcf2,
Ewsr1, Slc35g1, Nup42, Pygl, Slc44a4, Arhgdig, Asah1, Mchr1, Kdm1a, Fam219a, Csgalnact1, Hace1, Met, Fosb, Dhodh, Psma2, Fam20c, Cdk13, Phospho2, Matn4, Hmgxb4, Tmem167, Sh2d6, Hdac5, Apc,
Ccng2, Snip1, Rcor3, Apoa1, Slco2b1, Smarcd2, Anapc11, Aip, Rad18, Ilf2, Samtor, Paqr8, Dnajb6, Cnot12, Nfxl1, Tsen34, Slc16a11, Septin8, Snrk, Galnt1, Top2a, Letm2, Tapbp, Socs4, Iscu,
Ogfod2, Lurap1, Bptf, Rnmt, Hsf5, Ndufa3, Cd247, Cav1, Rnf220, Rnls, Dhrs7, Spock3, Rassf10, Rimkla, Iars1, Myo1g, Trmt2b, Tap2, Exoc2, Grifin, Nudcd2, Xylt1, Slc23a2, Dido1, 1700003F12Rik,
Mpc1, Fbxo48, Arhgap11a, Rnf4, Abraxas2, Mpp4, Pkp1, Lcn12, Trib3, Kntc1, Galnt16, Sf3b3, Coil, P2ry1, Nos1ap, Snorc, Sstr2, Cyp2d22, Ppm1m, Vcpkmt, Foxd2, Pcolce2, Gpr68, Vwc2, Tnfrsf21,
Cdc42se2, Cdh1, Tia1, Gmppb, Cabp2, Setd1b, Lrrc27, Rras, Psmb2, Uba5, Crybb3, Gbgt1, Greb1, Dnaaf11, Ndufb6, Noc4l, Srsf5, Crocc2, Ybx3, Mid2, Esp8, Abcc4, Gtf2h2, Tnk2, Dennd1a

Transcription factor: Zic2 (zinc finger protein of the cerebellum 2)
